KOPN8
Homo sapiens, Harmonizome dataset CCLE Cell Line Gene CNV Profiles

cell line derived from haematopoietic_and_lymphoid_tissue (Cancer Cell Line Encyclopedia)

Set type: cell line
Association: gene-cell line associations by copy number variation of gene across cell lines
Measurement: copy number variation by microarray

High copy number (33):
- TNFRSF19 (TNF receptor superfamily member 19)
- PTPRM (protein tyrosine phosphatase receptor type M)
- COL26A1 (collagen type XXVI alpha 1 chain)
- FHAD1 (forkhead associated phosphopeptide binding domain 1)
- SYK (spleen associated tyrosine kinase)
- ANP32A (acidic nuclear phosphoprotein 32 family member A)
- SDK1 (sidekick cell adhesion molecule 1)
- DOK6 (docking protein 6)
- CAGE1 (cancer antigen 1)
- LOC100133286
- PIK3R3 (phosphoinositide-3-kinase regulatory subunit 3)
- MLIP (muscular LMNA interacting protein)
- ARHGAP8 (Rho GTPase activating protein 8)
- CHCHD3 (coiled-coil-helix-coiled-coil-helix domain containing 3)
- MACROD2 (mono-ADP ribosylhydrolase 2)
- DOCK8 (dedicator of cytokinesis 8)
- MAPK10 (mitogen-activated protein kinase 10)
- FRY (FRY microtubule binding protein)
- BIN1 (bridging integrator 1)
- TMEM108 (transmembrane protein 108)
- DISC1 (DISC1 scaffold protein)
- TSNAX-DISC1 (TSNAX-DISC1 readthrough (NMD candidate))
- ZNF124 (zinc finger protein 124)
- OXR1 (oxidation resistance 1)
- RBFOX1 (RNA binding fox-1 homolog 1)
- LRBA (LPS responsive beige-like anchor protein)
- CEP170 (centrosomal protein 170)
- ZC3H18 (zinc finger CCCH-type containing 18)
- GPR39 (G protein-coupled receptor 39)
- ATXN1 (ataxin 1)
- TEC (tec protein tyrosine kinase)
- SLC39A11 (solute carrier family 39 member 11)
- CSMD1 (CUB and Sushi multiple domains 1)

Low copy number (19):
RPL23, VWDE, LINC00536, VEGFC, DNAH3, HMGN2P46, PLCE1, TRIM48, MAP3K13, MAP7, SLC8A1-AS1, CAMTA1, TENM2, ANKRD20A4P, NAA15, PRR5-ARHGAP8, JAK2, PCDH11X, LOC440896
